Set: homozygosity
Species: Homo sapiens
Database: Harmonizome dataset GeneRIF Biological Term Annotations
Set type: biological term
Association: gene-biological term associations from literature-supported statements describing functions of genes
Measurement: association by literature curation

Genes (232):
TMPRSS6, SERPINE1, PHOX2B, BDNF, HLA-DPB1, CFTR, WFS1, HLA-DQA1, HRH2, F5, VHL, SLC33A1, SLC6A3, OLR1, MC3R, MED17, HAMP, HSD3B7, SLC12A3, MERTK, TF, NOTCH3, HLA-DRB3, IL4, APC,
CYP1A2, MTHFR, CD74, ABCB1, GHR, FGG, F2, MOSPD3, CLDN16, LIPE, C5, ESR1, CETP, HLA-DRB4, ATP13A2, PNPLA3, NOS2, IL7R, SAA1, ATM, ARHGEF28, SLC34A2, MVK, GPIHBP1, KRT17,
ACE, ICAM1, NR2E1, VEGFA, TPO, ITPA, IGHG2, TPRN, DGKE, TFAP2B, TLR2, TCF7L2, ACHE, NOS3, EDN1, KIR2DL1, FCER1A, VPS13A, IL1B, F12, SOD2, GAA, BRCA1, GRN, FKRP,
HLA-DQB1, BTNL2, ABCA4, SELE, TACR3, KL, HADHA, PER3, ASPA, NF1, LCE3C, ARSA, JAK2, DARS2, IL12B, AIMP1, DIO3, THBS4, ADRA2C, BCHE, BEST1, HSD17B4, FKBP10, TP53, VWF,
G6PC1, CD46, CCND1, TCN2, ADRB2, NEIL1, BRCA2, ITGB3, IL4R, FAT4, SCN4A, HDC, ADRB1, MTRR, IGFBP3, F7, AGER, MYO1E, NDUFS1, IL10, NDUFAF4, IRS2, TH, SNX3, SMOC1,
KIR2DS2, AUH, WNT10B, THBS2, CCL2, TNF, APOC3, CHIT1, MSX1, CYP2C19, SERPINA1, TECTA, ALDH1A3, CD44, ACO2, GRIK3, PJVK, CRHBP, SYNE4, IGF1, STAT5B, TLR4, RMRP, ADRA2A, HPSE2,
CYP17A1, ABCA12, APOE, MTR, NBN, PRKN, HLA-DRB5, CCR2, LEPR, SMOC2, PDE6C, SGCA, DRD4, SOCS3, GSTP1, ROGDI, SMN1, FECH, NOS1, SCN10A, CRP, FCN3, COL9A2, MICA, KIR2DL2,
PPARG, RASEF, ABCC2, MYO9B, IGF2, CYP46A1, CYP1A1, FCER2, GSTM1, IL1RN, HBA2, CALHM1, ATXN3, AGT, SLC6A4, CPT1A, IL10RA, CX3CR1, ALG8, KRT74, KCNV2, RNASEH2B, ISCU, HLA-B, MEFV,
HBB, PRNP, COMT, LCE3B, ZNF202, INS, HFE, TBX15, PRND, HLA-DRB1, UGT1A1, LAMA3, MMP9, APOB, CDK5RAP2, MECP2, RBP4, HP, FTO, HEXA, CDKN1A, EGFR, MTHFD1, MBL2, ADH1C,
HLA-E, TTR, SERPINA6, NRG1, LIPH, AGTR1, GJB2
